Organism: Xenopus laevis
Source: Gene Ontology annotations
Aspect: biological process
Evidence codes: IEA electronic annotation

Genes annotated directly (1):
- pnpt1.S (polyribonucleotide nucleotidyltransferase 1 S homeolog): acts upstream of or within, IEA

GO term: mitochondrial mRNA catabolic process
The chemical reactions and pathways resulting in the breakdown of mRNA transcribed from the mitochondrial genome and occurring in the mitochondrion.
Identifier: GO:0000958
Parent terms: is a mitochondrial RNA catabolic process; is a mRNA catabolic process
